NAT8L
Homo sapiens, miEAA, miRTarBase mature

microRNAs (26):
hsa-miR-615-3p, hsa-let-7c-5p, hsa-miR-6847-5p, hsa-miR-4458, hsa-miR-4670-3p, hsa-miR-4500, hsa-miR-16-5p, hsa-let-7e-5p, hsa-miR-193b-3p, hsa-let-7g-5p, hsa-miR-499b-3p, hsa-let-7i-5p, hsa-miR-3185, hsa-let-7b-5p, hsa-miR-1301-3p, hsa-miR-17-5p, hsa-miR-98-5p, hsa-miR-4650-3p, hsa-miR-3927-3p, hsa-let-7a-5p, hsa-miR-6831-5p, hsa-miR-4257, hsa-miR-5197-3p, hsa-miR-499a-3p, hsa-let-7d-5p,
hsa-let-7f-5p
